Organism: Homo sapiens
Source: ChEA3 tissue library, lymphatic
Content: genes co-expressed with the factor in samples of this tissue

Co-expressed genes (300):
RP11-1221G12.2, OR3A3, RHOXF1P1, RP11-747H12.3, DEFA10P, GJB4, TRAV8-5, LY6L, LDC1P, RP11-1396O13.1, MAZ, NFATC3, AC092573.2, RP6-24A23.6, RP11-403F21.4, GKN3P, OR10R3P, OR10G2, RP11-404O13.4, RPL29P23, RP11-402P6.9, CXorf49, CXorf49B, FAM25A, TRBV27,
ENPP7P14, RP11-157F24.1, TRAJ54, PRSS3P3, OR10R2, ADIPOQ, RNASE7, TRAJ53, LCT, LMO7DN, TRAJ18, KLF17P2, TRBV11-3, CTC-344H19.6, RP5-875O13.6, OR7E106P, SPINK7, ENPP7P7, TRAV8-3, TRAJ42, TRBV11-1, NLRP3P1, LAT, DEFT1P2, HMGN2P28,
AGAP13P, ANTXRLP1, MUC22, RP11-794P6.2, FAM238B, RP11-119F19.4, HCG9P5, PAX9, OR5E1P, FAM25BP, ECEL1P2, AC093063.2, FGF10, PPP2R2D, OVOL1, CDX1, RP13-16H11.9, NKX2-1, RP1-73A14.1, KRT128P, RP11-100G15.10, OR1D3P, ENPP7P2, AC090958.5, VIPR2,
GREP1, LGALS17A, CALML3, IGLL1, MS4A15, SFTA3, CPHL1P, TG, MAPK15, RP11-645C24.4, RP11-466F5.6, ACSM5P1, KRTAP5-11, ANKFN1, AC090774.2, LMO7, VENTXP6, ANKRD62P1, RP3-370M22.8, RP11-613H2.1, GPR61, RP11-248C1.3, PRR13P2, RP11-502M1.1, MED28P7,
IGHV3-35, TRDJ2, DUXAP6, RP11-451G4.2, CYP4F32P, RP11-294C11.3, CCL27, KRT13, RP11-15B24.3, ANTXRL, PADI6, BCORP1, PTH, ATP6AP1L, ANXA8L1, ZNRF1, AC131097.4, CA3, AC007365.4, BRWD1P2, FAM86HP, AOX2P, IGHVII-44-2, RP11-402P6.13, RP11-551L14.8,
CTD-2104P17.1, AC243587.1, HMGN2P5, CTD-2545G14.7, IQSEC3, MCRIP2P1, HNRNPCP2, OR52V1P, NCBP2L, RP11-204M4.2, AC007389.1, CLCA4, CCDC33, FAM86FP, KCNE5, RP11-141C7.5, GALNT7, IDSP1, MYCN, LY6D, BMP8A, OFD1P6Y, XXBAC-B33L19.15, LRRC77P, MLLT11,
ZNF337, RPL7P42, BLID, PAGE2B, LIAT1, CYP4F35P, RP11-815J4.6, UBE2Q2P11, H1-12P, RP11-274B21.12, LINC00328-2P, PGAM2, ENPP7P3, PRSS3, RP11-192I24.1, HAO2, ANKRD20A7P, OR1R1, RP11-508N22.9, C20orf204, RP11-69A21.2, RP11-392E22.9, AL450992.6, AC007228.8, PRIM2,
RP11-643G16.4, OR2A4, FOXE1, RP11-81A22.5, ERLEC1P1, STARD5, PFN1P10, RP11-402P6.12, PTP4A1P6, AC003958.1, KRT41P, RP4-533D7.3, ZNF512, NUP210P3, SUZ12P1, ANOS2P, MKRN3, TTC36, FKBP4P1, ELFN2, RPS27P22, SSUH2, IL36RN, FGF11, OR6M3P,
OR3A2, KIF28P, RGPD3, KIZ, MLIP, GAS2L1P2, AC130709.1, CHST4, RP1-274L7.4, AC002519.6, MYH7, MUC3A, RP11-346J10.2, GUSBP8, RPSAP41, CKS1BP7, MYOM3, AC010731.4, C14orf180, ALG1L9P, ANKRD18A, CHFR, RIOX1, AC006116.20, AC092835.2,
SPDYE18, ZNF839, KCNJ4, RP11-986G18.3, TDH, PARP4P3, RP11-885B4.2, AP000304.12, TUBA1B, GLUD1P6, TSGA10IP, MYB, RP5-1065J22.4, HLA-J, WASHC2FP, RP11-100G15.12, HMGN2P38, TMEM61, MED28P2, HAUS5, CTC-281F24.5, CYP4F23P, C1QTNF3-AMACR, TRPM5, RP11-301M17.1,
CCDC179, SPRR3, RP11-98J23.2, SCN3A, XKR4, CFAP99, ABTB3, HOXA10, LYPD8, OR7E156P, NREP, RP4-665N4.4, LARP6, CDR1, SPRR2A, RP11-206L10.8, FAM238A, RP11-15H20.8, TRAJ44, RP11-425L10.1, RPL23AP14, SPDYE15, ADAM6, CYP2U1, C1QTNF9,
TUBBP5, RP11-303G3.6, CDIPTOSP, NBPF5P, PGBD4P3, MIPEPP3, TRIM26BP, SVIL2P, ENDOU, CTB-161M19.2, NCOR1P1, FAM236A, HMGB3P20, RP11-401E9.3, ZFTA, ZNF718, FUT4, RP11-218E15.1, ZNF154, TEX21P, FDPSP7, STPG4, DPPA2P4, CFAP144, WEE2

Transcription factor: IRX1 (iroquois homeobox 1)
